Organism: Homo sapiens
Source: Gene Ontology annotations
Aspect: biological process
Evidence codes: IEA electronic annotation; IMP mutant phenotype; ISS sequence or structural similarity

Genes annotated directly (4):
- KCNK2 (potassium two pore domain channel subfamily K member 2): involved in, ISS; IEA
- KCNK4 (potassium two pore domain channel subfamily K member 4): involved in, ISS; IEA
- TMEM87A (transmembrane protein 87A): involved in, IMP PMID:38422143
- KCNA1 (potassium voltage-gated channel subfamily A member 1): involved in, ISS; IEA

GO term: detection of mechanical stimulus involved in sensory perception of touch
The series of events involved in the perception of touch in which a mechanical stimulus is received and converted into a molecular signal.
Identifier: GO:0050976
Synonyms: perception of touch, detection of mechanical stimulus; perception of touch, sensory detection of mechanical stimulus; perception of touch, sensory transduction of mechanical stimulus; sensory detection of mechanical stimulus during perception of touch; sensory transduction of mechanical stimulus during perception of touch; tactition, sensory detection of mechanical stimulus
Parent terms: is a detection of mechanical stimulus involved in sensory perception; part of sensory perception of touch
